# YBX2 (Y-box binding protein 2)

Organism: Homo sapiens
Source: ChEA3 tissue library, lung
Content: genes co-expressed with the factor in samples of this tissue

Co-expressed genes (300):
TACC3, HDGF, MDC1, CDCA8, MCM7, CDC20, SYCE1, PPFIA3, NCAPD3, PRRC2A, IGSF9, KIF2C, CCT3, IQGAP3, UBQLN4, CKB, SMPD4, OR56A3, SMG5, ESPL1, MCM2, NUF2, KIFC1, NSD2, CEP85,
NUP188, MCM4, MAGEA2, MCM3, DNMT1, RUMY3, SMC1B, SNAPC4, SPINDOC, SNRNP200, GRIN1, RCC2, SUPT16H, HPDL, ENO1, MTA1, RECQL4, BUB1B, NOC2L, TONSL, SAPCD2, JAG2, RAC3, CEP131, LMNB1,
CPSF1, RP11-88I21.1, RACGAP1, DPH2, MAGEA3, CSAG1, RHPN1, NONO, PODXL2, KIF18B, SPAG5, RAD54L, PYGO2, TPX2, SART1, DHRS2, KIF4A, VARS1, TCOF1, FBXO41, AC005077.14, CDCA5, ATAD3A, NASP, FBXO36P1,
UBAP2L, PHF19, MAGEA12, HCN3, ENTR1, CAD, FASN, HNRNPD, CLK2, XPO5, CSAG2, MAP7D2, FER1L4, ARHGEF19, MAP3K9, POLD1, DDX11, TIMELESS, SSRP1, MAEL, DVL1, MAST2, INCENP, FOXRED2, PWP2,
FANCG, DSCR8, NXF2, LMNB2, CCAR2, NCAPD2, RUMY2, MAGEA6, DYNC2I2, SMC1A, VCX3A, BUB1, NUCLEOLIN, NKX3-2, POLE, RASGEF1C, PAICS, FOXM1, CBX2, MAGEA8, CBS, MANEAL, CDC25A, CIB3, NUP210,
ODF2, ADAM15, RUMY4, UHRF1, PRCC, CRABP2, CCNB3, COX7B2, EHMT2, GANAB, XRCC3, UBE2O, ATAD3B, GAGE13, OR56A1, SERBP1, FTSJ3, NFRKB, MTA2, PPM1G, RP11-344N17.15, DCAF15, RP11-344N17.3, EZH2, RP11-271K11.1,
DHX15, FMR1NB, ARL14EPL, RP11-754I20.1, THOP1, PSRC1, B4GALNT4, MSH2, MAGEA2B, ILF3, RNF26, SLC37A4, MEX3A, WDR62, WDR5, AACSP1, PKN3, LOC102724560, NUSAP1, RPL8, FANCA, RP11-344E13.1, PLK1, PRPF19, ZNF318,
LY6K, ANP32E, CKAP2L, ANKRD13B, HMGA1, DUS1L, NCAPG2, NELFB, NEMP1, UCK2, SMG7, CSH2, NUP205, ZNF768, HOMER2P1, CDCA4, PAGE5, NCAPH, ALYREF, CHD4, NXF2B, RNF220, PANX3, GCN1, PCDHA2,
NOP14, MEIOB, TUBB4B, EXOSC2, PLK4, CCHCR1, ASPNAT, YBX1, KIF22, PGAM1P7, SPTBN2, AARS2, RP11-20I20.1, CHAF1A, ZMYM3, TMEM201, KLHL17, CKS1B, ARHGAP33, RNF40, ABCF1, VN2R19P, UBE2S, SF3B2, CDK2,
MARCKSL1, DHX30, MYBL2, HNRNPL, GAGE1, MEN1, CPSF4, DSCR4, STX1A, MAZ, SMARCD1, AC006115.6, ATP8B3, BRME1, AF186192.5, TCAM1P, TOMM40L, ZBTB12, RRS1, IMPDH2, CDC7, SORD, RFWD3, RP11-21I4.3, NPBWR1,
ISYNA1, CBX1, TRIM28, H2AX, EEF1G, LLNLR-304A6.2, TTK, SCRIB, CT83, ZNF300, KIF1A, PLA2G2E, RP11-78F17.3, HNRNPM, DEPDC1, PROM2, NDOR1, TPD52, TPTE, DHX9, DARS2, NOLC1, EFNA3, OR8A1, HUWE1,
ERCC2, HNRNPUL1, ELFN2, GTSE1, PTPRF, PTBP1, CDC45, PYCR1, GPRIN1, RARG, AHCY, POLA2, CDK11B, DSCC1, SRRT, TEX15, PRMT5, CCNA2, SLC29A2, DHX16, ZC3H18, HTR2C, ENTPD6, QSOX2, CTD-2318O12.1
